RP11-296K13.1
Homo sapiens, miEAA, NPInter mature

microRNAs (65):
hsa-miR-3184-3p, hsa-miR-4666a-3p, hsa-miR-432-5p, hsa-miR-4311, hsa-miR-548aa, hsa-miR-3910, hsa-miR-4668-3p, hsa-miR-4744, hsa-miR-3925-3p, hsa-miR-130a-3p, hsa-miR-2053, hsa-miR-29b-2-5p, hsa-miR-30d-3p, hsa-miR-3163, hsa-miR-4531, hsa-miR-431-5p, hsa-miR-3666, hsa-miR-5006-3p, hsa-miR-1276, hsa-miR-548u, hsa-miR-584-3p, hsa-miR-548aw, hsa-miR-4760-3p, hsa-miR-892b, hsa-miR-3173-3p,
hsa-miR-548t-3p, hsa-miR-4766-3p, hsa-miR-676-3p, hsa-miR-106a-3p, hsa-miR-18b-5p, hsa-miR-18a-3p, hsa-miR-4768-3p, hsa-miR-4482-3p, hsa-miR-3148, hsa-miR-450b-3p, hsa-miR-548b-3p, hsa-miR-30c-2-3p, hsa-miR-1262, hsa-miR-5004-3p, hsa-miR-942-5p, hsa-miR-522-3p, hsa-miR-4662a-3p, hsa-miR-548c-3p, hsa-miR-922, hsa-miR-374a-3p, hsa-miR-193b-3p, hsa-miR-3922-3p, hsa-miR-372-3p, hsa-miR-381-3p, hsa-miR-1184,
hsa-miR-106b-3p, hsa-miR-4796-3p, hsa-miR-577, hsa-miR-455-3p, hsa-miR-3662, hsa-miR-513a-3p, hsa-miR-1251-5p, hsa-miR-1912-3p, hsa-miR-627-5p, hsa-miR-4476, hsa-miR-5584-5p, hsa-miR-513c-3p, hsa-miR-302d-3p, hsa-miR-103a-2-5p, hsa-miR-3613-3p
